# CDC14A

Organism: Homo sapiens
Source: Harmonizome dataset DEPOD Substrates of Phosphatases
Set type: phosphatase
Association: substrate-phosphatase associations from curation of literature and protein informatics databases
Measurement: association by data aggregation

cell division cycle 14A. The protein encoded by this gene is a member of the dual specificity protein tyrosine phosphatase family. It is highly similar to Saccharomyces cerevisiae Cdc14, a protein tyrosine phosphatase involved in the exit of cell mitosis and initiation of DNA replication, suggesting a role in cell cycle control. This protein has been shown to interact with, and dephosphorylate tumor suppressor protein p53, and is thought to regulate the function of p53. Alternative splicing of this gene results in several transcript variants encoding distinct isoforms. [provided by RefSeq, Jul 2008] (NCBI Entrez Gene Database, 8556)

Genes (12):
CDC25A, CDC25B, CDKN1B, FZR1, INCENP, IREB2, KIF23, KMT5A, MAPK6, SIRT2, TP53, USP6NL

Link: http://www.koehn.embl.de/depod/showp.php?gene=CDC14A
